cerebellar cortex development
Homo sapiens, Harmonizome dataset GO Biological Process Annotations 2015

The process whose specific outcome is the progression of the cerebellar cortex over time, from its formation to the mature structure. The cerebellar cortex is a thin mantle of gray matter that covers the surface of each cerebral hemisphere. It has a characteristic morphology with convolutions (gyri) and crevices (sulci) that have specific functions. Six layers of nerve cells and the nerve pathways that connect them comprise the cerebellar cortex. Together, these regions are responsible for the processes of conscious thought, perception, emotion and memory as well as advanced motor function. (Gene Ontology, GO_0021695)

Link: http://amigo.geneontology.org/amigo/term/GO:0021695
Set type: biological process

Genes (7):
DIXDC1, CLP1, NEUROD2, AGTR2, EZH2, OGDH, KIF14
